Gene list: neck
Species: Homo sapiens
Database: Harmonizome dataset TISSUES Text-mining Tissue Protein Expression Evidence Scores
Description: The part of an animal that connects the head with the body. (BRENDA Tissue and Enzyme Source Ontology, BTO_0000420)
Set type: tissue
Association: protein-tissue associations from automated text-mining of biomedical literature
Measurement: association by text-mining

Genes (3185):
TG, PTH, TPO, TRH, TSHR, CALCA, RET, SERPINA7, THRB, TXNRD2, SLC5A5, MEN1, PAX8, INS, CASR, THRA, NKX2-1, IGF1, SLC16A2, TSHB, CRP, ALB, THRSP, TTR, DIO2,
SLC26A4, SST, DIO1, POMC, PRL, ALPP, ALPG, ALPL, FOXE1, TP53, LGALS3, CDC73, SLC5A8, LEP, DIO3, SHBG, VDR, SMUG1, PTCH1, PLAT, GCG, PCNA, APOE, CHGA, CCND1,
CHST14, IYD, DNAH8, ACE, FGF23, PTEN, BGLAP, NCOR1, APOB, NOTUM, PTHLH, HRAS, SOD2, F3, NOTCH1, PRSS3, MMP8, ATP12A, FN1, SELENOS, ATP4A, AKT1, GNAS, SDHD, GAST,
CD79A, TNF, TPCN1, NOS3, CBS, TAC1, ENO2, GCM2, KNG1, CTLA4, MMP9, IL6, PPARG, ICAM1, ESR1, DUOX2, CD4, MYH6, KL, SEM1, NCOA1, PTPN22, GPX1, DUOXA2, PDPN,
CASP3, VWF, GPX4, DECR1, FGF2, GNRH1, CAT, SERPIND1, APOA1, TGFB1, GHRH, GPX5, COG2, MMP2, PDE8B, REN, HLA-DRB1, F2, MGAM, GLB1, EGFR, IGFBP3, PLG, RXRA, PITX1,
IL1B, GH1, CDKN2A, SDHB, TH, IFNA1, VCAM1, CDKN1B, KRT19, NTRK1, BAX, FTL, LPA, HLA-C, FTH1, SYP, LPO, SDHC, EDN1, SLCO1C1, RARS1, CRH, NPY, CDH1, VEGFA,
NR3C1, MGP, UGT1A1, DUOX1, GHRL, HBA2, CALM1, CALM3, CALM2, UGT1A7, NPPA, F8, ADCY2, FOS, UGT1A5, MMD, UGT1A10, TF, UGT1A9, AVP, UGT1A8, DNTT, UGT1A4, NRGN, CSN1S1,
SECISBP2, ADAT2, SERPINC1, CCDC6, HBA1, GAD2, JUN, UCP1, MPO, ELN, ACTG1, GSTA2, SERPINE1, GSTA1, GSTA4, SERPING1, ACP3, GSTA3, NGF, CCL2, ACTB, NPS, KRAS, FLNB, GOT1,
NRAS, ACHE, GOT2, KLF9, TBX1, MET, AIRE, FGF1, PTGS2, UCP3, CITED1, CD68, IL2, KRT20, UGT1A6, G6PD, VIP, MTOR, KRT7, PDGFB, SLC5A7, AR, EDNRA, NF1, NUDT10,
HIF1A, CENPB, AVPR2, FCRL3, CD34, FASLG, BRAF, CA1, PRTN3, MMP11, CYP27B1, CCK, AMD1, MTHFR, TERT, PIK3C2A, HSPA4, SLC25A16, TAAR1, PRKAR1A, RNASEH2A, PLAU, PPARA, LGALS4, SERINC5,
CREB1, MBP, SULT2A1, PKM, WSB1, ZNF135, RXRG, TSPO, EMP1, TIMP1, HOXA3, CDKN1A, FLNA, CD44, LDLR, ZFAT, STAT3, CASQ1, PGR, PON1, PGRMC1, SLC35A2, UGT1A3, IL1A, NAPSA,
SELP, FSCN1, HHEX, LIF, LRP2, CDK2, GAPDH, GGT1, TEF, PIK3CA, COPA, MDM2, MKI67, CP, NCAM1, IFNA2, IFNB1, PYGM, GRP, BCHE, CAPS, PTPRJ, GDNF, TXN, CYP7A1,
RXRB, LPL, SSTR2, MIR221, GPX3, LYZ, F5, PLN, SELE, AHR, ANXA2, CASQ2, PROS1, RB1, ATP2A2, GPANK1, BCL2, ITGA2B, BDNF, IGFBP1, NT5E, TFPI, TRIM37, SULT1B1, PPY,
ERBB2, HSPD1, ITGA2, TBK1, TES, FRY, PGLS, MAP2, ANXA5, BCL2L1, GSTT4, SULT1A1, GSTT1, SERPINA6, ACKR1, HMGA2, DCN, DUOXA1, SERPINF2, CXCL10, CTSB, TRHR, SLC2A1, PRRC2A, GDAP1,
AGT, SPP1, BIRC5, NPSR1, HMOX2, THBD, MAEA, CDK4, UCP2, KCNK9, F7, NMT1, SLC16A10, PGF, NR1D1, CREBBP, TNFRSF11B, FLT1, GSTM1, ODC1, CCND3, CYP1A1, ESR2, MLX, RASSF1,
HK1, PLA2G1B, MMP1, IL2RA, CD6, GJA1, TRHDE, ABHD16A, RARA, CD5, CBLIF, TFG, ABHD4, FBLL1, GFAP, MEOX2, CAV1, ME1, STT3A, PTPN11, PTH1R, SSTR5, IGF1R, ZHX2, RETN,
USP20, CTSD, HLA-DQA1, MFAP2, NPR1, PTPRD, HPR, PTPN3, SRC, HLA-A, LEPR, FASN, PER1, GUCY2C, TAGLN, CST3, F9, ADM, MB, SERPINB3, CARS1, NTS, LAD1, GAL, FOXN1,
MIR222, PTTG1, BCO1, PTPN12, RASD2, BTNL2, CASP8, CTNNB1, HMGCR, TGM4, CAPZB, GPHA2, GHR, TNFSF10, S100B, PARP1, CDAN1, GNA11, TRIM21, PCP2, FGFR1, PTTG1IP, LVRN, TIMP2, CSH2,
RCAN2, PIDD1, LAX1, HAS2, CD40, B2M, RO60, HLA-B, GNA15, CYP3A4, IL10, SELENBP1, ARL15, ADGRE5, HP, CORT, SLCO4A1, H3-7, THADA, PKLR, CTNS, WT1, H3-3B, H3-3A, ME2,
CETP, SHH, SDF4, MED1, FLCN, MYH11, RNF112, CRYM, DBH, EIF2AK3, INSR, AKAP9, VEGFC, SSTR1, GSR, SFTPB, RPS6KB1, CALD1, SP100, MYH13, KRT5, TFAM, CASP9, CHAT, TNFRSF1A,
LBR, IFI30, CHGB, TNC, LTF, ALLC, TFF3, CXCL8, PRDX5, CA4, MNX1, SUMO4, MARCHF6, LHCGR, USP33, NR1I3, GPD2, MAPK3, ADA, HSP90AA1, COL1A2, NCOA2, EDA, KLK1, SDHA,
VCAN, PPT1, ME3, PROM1, THEM5, FBL, FBN2, KCNMA1, GUSB, HMOX1, TMPRSS4, USF1, TAP1, TIMP4, FSHR, EGR1, CA9, MYLK, FRYL, NBPF10, CALCR, SKP2, SMAD3, AHSG, CS,
PYGB, AFP, F10, NIM1K, PYGL, LGALS1, DPP4, TNS1, CSH1, MAP9, FUT4, AIFM1, RBFOX3, NFKBIA, AGTR1, CXCL14, TACR1, MCM8, LCK, TLR4, HAS1, MUC1, TRIP11, GHSR, P4HB,
GGT2P, F2R, B3GAT1, NMU, CTSS, ANKRD11, PAX2, MDH1, TPST2, IFNA17, ABI3BP, CFTR, PTGIR, GGNBP2, VMAC, CYBA, FOXP3, H1-1, GPHB5, GC, SLC16A3, HDAC9, TIMP3, FGFR2, NPPC,
TFRC, WDFY2, PFKM, CALCB, AGRP, SULT1A4, ID3, MCTS1, IGFBP2, S100A4, CD52, NBL1, JAK2, CA2, MDH2, NIBAN1, GET4, ENO1, SNRNP70, MATR3, MCM7, THBS1, KDR, ICA1, FHIT,
SEBOX, NR1H4, TMEM11, TSKU, MPIG6B, MYC, NAPEPLD, CLEC16A, ADRB1, ECM1, GALNT3, CDKN2C, GTF2B, NES, TGM2, ALK, PPBP, TMEM127, IGLL5, PPIG, FAAH2, RTN1, C4A, NTSR1, MALT1,
PROP1, CD40LG, ID1, BIRC3, ASCL1, NOX4, ZBTB5, NMB, PER2, CCNB1, BSPRY, CA3, MMP3, ADCYAP1, PAX9, APOC3, SERPINB6, SPINK1, ATP2A1, PTER, PICALM, STX8, TRPV4, FMOD, SLC30A10,
GNB3, RAP1GAP, DRD2, OLR1, APP, ABCB1, SPX, COX5A, UBA52, GSTP1, LAP3, APOH, MRO, CRABP1, SLC16A8, TNFRSF1B, PPP1R12A, ID4, AMH, LXN, APOA2, HMGA1, ESRRA, AMY2A, GRIK4,
FSCN3, SUMF2, PPARGC1A, THY1, CANX, HAND2, ERC1, CPB2, PDYN, SERPINB1, PTGDS, EPO, KRT8, HK2, ZNF252P, EIF4E, MAPK8, GPX2, FSCN2, CXCL12, PPRC1, ACTA1, IFNA21, C1QBP, PDGFRB,
KLKB1, SDHAF2, HGF, HRH2, IGF2, CMA1, TPM1, NDUFA13, MME, GIP, ELP1, ADORA1, CYP2B6, JUND, CCKBR, CHRFAM7A, NKX2-5, MMP14, SSTR4, KNTC1, HSP90B1, HLA-DMA, KCNK2, KTI12, CENPF,
BMP4, FBN1, LCT, SLCO1B1, PTPRN, CTSH, CYP2E1, DLL1, ADRB2, ACLY, GIN1, G6PC1, GLP1R, PRKAR2B, CNR1, OR4F29, ADRA1B, SMAD2, PYY, TYMS, ITGAM, SELENOF, AKTIP, NR3C2, ELANE,
P2RX2, TGFBR2, PTGS1, SMIM19, ANKRD9, CCKAR, ERP29, NR2F6, GAS6, FAAH, CXCL9, TIMM44, CYP2D6, MMP13, TBP, NLE1, CALB1, FGD1, IMPACT, ATM, SLC26A2, HRH1, RHPN2, SH3KBP1, RALGDS,
TRPV1, HSD3B1, ERBB3, IAPP, KLHL21, SUCLG2, MAOA, CYP2D7, MMP12, PAX1, PPARD, ARG2, SSTR3, MAPT, PLAAT1, NCBP3, OAT, CTH, PSIP1, PTPRC, FBXO17, CDSN, PMS2P5, DTX2P1-UPK3BP1-PMS2P11, OR6F1,
DCX, OR10R2, HLA-DRB4, NOX1, CRYBB2, ADRB3, DNM2, CYGB, MLN, PER3, CD59, GCK, MC4R, WDR11, CD19, SAA1, CARD17P, TNNI3, SHF, LYPD1, ING3, TOP1, HDAC3, FRS2, NR2F2,
IL18, FURIN, SSX3, ST8SIA2, SLC16A7, MBIP, PAAF1, ZNF706, ANO1, CYP1A2, BSG, ACACA, SERPINA4, PHEX, FOSL1, RARB, NOS2, FLAD1, DDI2, C1orf105, C16orf89, GP6, PNMT, HOXB3, GDF15,
IL1RN, GPBAR1, MUC5B, MMP7, SARS1, CSN3, COL6A1, VCP, C3, RTN4, SCG2, RAC3, MIB1, CTSL, TCIM, S100A11, HTR1A, ADH1B, MYOG, RAC1, SMAD4, AKT3, DLGAP4, MYBPC1, TPH1,
MLH1, PCSK2, SRP68, NKX2-4, ANGPT1, AAAS, HNF4A, MYOCD, UBB, SSX5, WIPF2, DCT, MBD5, HOXA1, NR1I2, SLC67A1, GSK3B, CREM, ING2, HLA-DQB3, FOXM1, RPS19, MAOB, HDAC1, TMSB10,
LTA, NUMB, VGF, LCOR, XIAP, TNNT2, IL4, B3GAT2, HDC, TDG, AQP4, MEGF6, HSPA1A, TXNL4B, CARTPT, IFIH1, SREBF1, QPCT, SLC17A5, TBXA2R, KCNA5, STC1, BATF2, ANXA1, ATIC,
MYOD1, NBPF1, GFRA4, ARMC9, TRPC7, USF2, LNP1, GNAQ, LSM7, TNFRSF21, NR4A1, ACKR5, GPHRB, HEY1, CCDC59, UST, CXCL11, CSF2, IGFBP5, CAMP, DNASE1, DDIT3, KCNJ10, OPN1LW, POLB,
OPN1MW2, IHH, DAND5, SULT1A3, IMPDH2, LOX, VEGFB, CAPN5, AGER, MCM2, STAT1, FUT2, GOLGA3, SIRT1, NCOA4, KCNJ16, DDC, CDKN1C, MNT, KLK15, TMEM184C, NDUFS7, APC, S100A6, GJB1,
SSH3, AKAP13, F12, AXL, LIMD2, SFTPC, ANGPT2, TRMT1, PANX1, OPN1MW, H4C13, RPIA, NR2C2, NUCLEOLIN, H4C16, IGSF1, CD86, TRPV6, FGF21, STX2, CA8, SCARB1, KCNA4, NUMA1, HAND1,
SCG5, HIRA, DNMT3B, GALNT7, ITGA4, GPHRA, GOLPH3, MIR21, SP1, IMMT, TCF4, DR1, MIR197, ATP11A, CASP2, DICER1, CCND2, RBBP5, MOCS2, PGD, HEY2, PLK1, GRPEL1, PSMC6, ARR3,
IDS, H4C3, H4C2, H4C1, H4C6, H4C5, H4C4, H4C12, H4C11, H4C9, H4C8, AURKB, H4C15, H4C14, PRRT3, CD36, RBP4, ABCC3, FGA, P2RX3, KAT2B, OR2AG1, ENGASE, DHCR24, SMAD7,
EFL1, NF2, EMD, CYP8B1, FOXP2, NR5A1, CAV2, GJB2, CD27, SOCS3, HLA-DQA2, IGFBP4, C1S, SYDE2, H2AC20, OTUD1, H2AC18, H2AC19, CX3CR1, NAA10, PGLYRP4, TBXAS1, COLQ, XRCC6, CABIN1,
PDE5A, MFAP5, ADRA1D, MMUT, TTF1, TRPV5, MIF, APOL3, HOXD3, SCGB3A2, TP63, RAB3D, DAPK1, HTR3A, CDX2, MDK, PLA2G7, PFN2, ARHGEF1, DLK1, KRT14, AKT2, TLR2, STK11, CDK6,
IARS1, TMEM245, CTNNBIP1, CALR, COL13A1, ITIH5, NDOR1, CXCR3, SKP1, TMEM170A, OCLN, KLF2, UTS2, AIF1, ANO10, SERPINA1, SLC30A8, BCL2L11, KLF10, STAR, MAPK14, PENK, NRIP1, CCN2, LMNA,
CADM1, ALPI, INTS11, PGAM2, HSF4, LCMT2, NR0B1, NR1H3, MCRIP2, PTCH2, RASAL1, TBCE, CDH2, UBR5, LDHB, DYNLL1, POU1F1, HAS3, ENPP2, NRF1, CCR2, BGN, EDN3, ARHGEF12, LRPAP1,
MICA, C11orf58, GSTM3, POLK, PVALB, COPS5, PLGLB1, CSF3, SLC6A4, NAMPT, MIR130B, SLC25A45, CALB2, C12orf42, AKR1B1, SRY, PPP2R5B, RBP2, LMOD1, PSME3, PTN, CPN1, B4GALT5, LIN9, CSDE1,
MED23, ATP1A1, ACAP3, MYL12A, AOC3, GLUL, PMS2P3, PGAM1, ERBB4, LARS1, TJP1, MYCL, RRBP1, NFE2L2, PPARGC1B, ILK, RUNX2, IRF6, FAXDC2, STAB2, PTMS, ZNF493, VILL, CD55, TYRO3,
PSMC3, MUC15, BDKRB2, F11, ANPEP, PRSS22, PDE4A, CDK1, ZNF676, NXPH2, C1QTNF5, FABP3, LRP5, SULT2B1, SERPINA12, SASH1, ARSA, VIRMA, HCN2, SLC16A4, ACP2, NCOA3, ARRB1, RBP1, FOXP1,
BPGM, MON1A, KRT18, FOXA2, KMT2A, MPPED2, MIXL1, IL31RA, STX1A, OPA1, SLC6A20, NFIA, TUBA1A, LRP8, KLF4, SH3GL2, ABI3, RIPK1, GADD45A, GHRHR, CYBB, ENG, CTCF, AKT1S1, FCSK,
FBLN5, TTN, SLC25A32, ARPP21, SOST, MSH2, PDE4D, SRSF1, POR, SLC2A2, CRHBP, SCGB1A1, ACBD5, SLC26A5, CAMK2G, NBPF8, LACTB, NPPB, MS4A2, CAST, GRK2, CNN1, RELN, DACT2, ESAM,
SBF2, USP9X, PF4, NGFR, NFIC, LIG3, UBE2G1, PDGFA, PLCB3, RAP1B, LSS, ZNF20, COMT, LHX3, KLK3, STRN, GAP43, HLA-DQB1, PTGES, STAT4, PCLAF, THAP7, CA12, MECOM, ABCA1,
KLK8, CDC42, SETD1A, LIPC, EFHD1, WDHD1, PON2, GOLGA4, MAMDC4, MYH9, CAND2, VCL, PRDX2, CFD, SELPLG, HS6ST2, TOMM20, UBASH3A, ADORA2A, TRPV2, SSH2, SEC62, ADM2, MBTPS1, SLC16A6,
ACOX1, SNAPC3, NEFH, NDRG2, MRPS33, ODF4, TOR1B, MIR146A, CYP2R1, PRLR, EME2, TRIP6, TRAF6, ING1, PSMD4, XPC, KCNK3, UGT2A1, AOC2, PI3, SELL, NUPR1, HLA-E, GPRC6A, TK1,
HMGB1, CISD3, NDUFS2, DPAGT1, TIMM17A, TRAC, FXYD5, HPSE, SLC3A2, PIGF, MRS2, SRL, MEFV, SORD, AHRR, HLA-DPB1, ANO2, GJA4, EEA1, SMTN, ACTA2, PSPN, MEMO1, TFCP2L1, GRB2,
NFIX, GP5, NDUFA5, PLAAT5, WRNIP1, XRCC1, ERCC4, ANK1, CD80, SERPINH1, PRF1, TXNDC11, PMS2P1, ZNF331, SERPINB8, ACOT13, HBB, ADCY10, SCN4A, ZNF121, SULT1E1, CBX7, IRS1, TGFB2, MED25,
P2RY2, HLA-DRB5, ADCY5, MUSK, ZNHIT2, RHOA, EMB, SELENOW, JMJD6, MAL, NUP153, PDGFRA, SREBF2, KCNQ4, DAP, KCND2, PCM1, ACAN, NQO1, BLOC1S4, CHEK1, KRTAP2-1, ANAPC5, STIM1, CNP,
HFE, HNRNPL, TNFSF14, IDH2, POT1, SSX1, MRC2, IRF1, SNED1, PML, TNFSF8, BCL6, ACOT7, PCSK9, PPIA, VHL, NOB1, PSMD12, CPZ, TECTB, TNNI1, ZNF764, RAC2, B3GNT8, UBE2H,
FBXL15, TXNL1, SLCO6A1, HOXA5, EZR, PNMA2, ATP1A1-AS1, NGB, TCEAL4, KCNC4, SFTA3, PDXK, COPS2, FGF3, RHOB, PRSS21, STAG3L3, STAG3L2, STAG3L1, PTK7, MYLK3, DES, AXIN1, CFH, ADCY6,
CFB, NTF3, ZBTB48, ABO, HSPG2, RORA, VKORC1, MT1G, BLVRA, DAXX, LYVE1, POLL, SLC7A5, RTN4IP1, GLIS3, FGFR3, SCD, OGFR, KAT5, CPT1A, SLC10A1, RIMS3, CYP21A2, CEACAM6, CDKN2B,
CEACAM4, TRAF3, TRAF3IP2, MIR183, RFC2, IL17A, ACTR3B, RPL31, MADD, DEFB114, PGK1, IL17RA, FGF12, MYCT1, IL17RC, PRPF6, TRAF5, IL17RB, IKBKE, RASSF5, NAA25, SSH1, EIF4A3, NBN, MAGEA4,
CDC40, TMA7, CTDSPL, PLS1, GALNS, HPGD, ATF1, ADORA3, HNF1B, ASAP1, PRKCA, GAB1, PCF11, PRKN, RPL41, DUSP5, INSL3, DDX46, KAT7, PRPF18, LIMA1, RPL14, FKBP14, RASIP1, TUB,
MIR19A, CHD5, USP25, CXCL1, ENY2, MIR25, IL17C, TAF10, ACTR1B, ACTR1A, WDR3, RAB1A, RREB1, DUSP6, RBFOX1, OAF, PDE1C, RPL29, EXOSC5, TCP11, CEACAM7, PROC, PABPC1, TRIM15, TRIM10,
NKAP, RPL30, BTG1, MIR346, COIL, YEATS4, TRIM26, TNFSF13B, PAK6, HDAC6, NNMT, UBE2G2, HARS1, ITGB1, PRIMA1, RPS21, AP1G1, DHRS11, RBM23, PRKACA, IL17RE, MAP1LC3B, SLC19A1, CGB7, MAGEA3,
ARIH2, CGB5, PELO, GPD1, TDP1, IL17RD, IL25, PRX, RPL10, UNC50, CNR2, IGLV3-19, EEF1B2, CCNY, MTMR2, EEF2, ULBP3, CGB3, PRR20C, PRR20E, CGB8, ZMYND11, TAF6, ADAP1, B3GNT4,
MAGEA1, ITGAV, HS3ST3A1, SIRPA, BAG3, PRR20A, STK17A, DNAH14, DNAH12, PIK3C2G, CYP24A1, MIR17, TIPARP, ADAMTSL4, PDCL3, INPP4B, RBSN, NRP2, PXN, EXOSC8, HEXB, SHKBP1, RNF122, MIR191, WDR1,
OR10K1, SRP54, DVL2, RPS13, SRF, MOB2, HES2, HK3, CD58, CCL23, RPL3, CYP11B1, DNAH5, HTATIP2, TRIM39-RPP21, PCDH11Y, TPX2, CD248, DOK7, HNRNPDL, MARF1, BCAN, ARF4, SLMAP, RPL9,
FZD6, MAPK4, PRPF3, PCDH11X, IFNA8, CD2AP, MPZ, PDCD6IP, RBBP7, CENPS, CBL, EGFL7, IFI16, PRPF19, TSG101, IGHJ3, SPAG11A, ABI2, DNAH9, NDRG1, RMI2, MPHOSPH6, FGG, EIF3M, ADAMTS10,
USB1, CHMP4B, RORC, IL17F, PCDHA1, ATXN2, PIK3C2B, DYNC1H1, PFN1, SPAG11B, SOX15, PLCH2, PHKG2, PNMA1, NUP35, PKN1, RLN2, EIF5, EPS15, SNAI1, VEGFD, ERCC3, TFPI2, USP47, THOP1,
UBP1, RPP25, ARF1, GADD45G, KIF15, DTL, KRT4, HERC1, LTBP3, NBPF15, PAM16, LTBP2, SNORA29, S100A13, ECE2, DBF4, MADCAM1, TEX101, EXOC3, EXTL3, SEPTIN7P2, SPTLC1, AURKC, DRAM1, ALOX15,
BIRC2, LDHA, TLN1, OXR1, PFDN4, H3C7, H3C8, H3C4, H3C12, H3C11, H3C2, RHEB, HDLBP, LTBP1, GUK1, KIFBP, RPSA, KRT84, PAK1, VPS35, CDH16, REG1B, KIR2DL4, TACC3, ARHGEF10,
ABLIM1, UBQLN1, STIM2, CYP4A22, CHDH, MYOT, SARDH, MIR100, DEFA4, GOLGA5, SLC29A3, MAPK1IP1L, KIF4A, SPMAP2, OCM2, H3C6, RBM4, PPP2R2B, COL18A1, RPL24, NUF2, NXF1, RCOR1, XBP1, EIF1,
TOR1A, CTSV, H3C3, H3C10, S1PR3, THUMPD1, U2AF2, TRAF4, RNF10, APBA2, CENPC, H3C1, RPS2, MYO7A, AURKA, PCDH17, ATG7, USE1, KRT80, S1PR1, MAPK9, DLAT, RAET1E, GLI3, SHC1,
CSRP3, STC2, EIF4G1, SCNN1D, TSR2, ITPA, NUTF2, SIRT3, EGF, RPL23A, CFDP1, RASSF3, RASSF6, SYNJ1, RPS3, MFN2, KDELR3, LEFTY1, USH2A, HDAC11, EIF2AK2, GREM2, DOC2A, RFX5, GRK5,
HTRA1, SP110, MX1, KIF20B, RPS14, ANKS1B, PDE1B, HSF1, ECE1, FADD, NPAS4, XPA, CDK2AP1, HOXB5, SETD2, ADAP2, FBRS, PLD4, RAB27B, LHPP, DDX52, SCARB2, ACE2, PSEN2, APOC1,
CIB1, SPIN1, SPTLC2, DPM1, SSBP1, INCENP, EVPL, RAB24, HNRNPC, HIP1, CNTN3, CRKL, BMF, HYAL2, CCR4, GART, TIMD4, MYH10, TNFRSF14, CUTA, CDIPT, CDC7, HES6, AARS1, OCM,
RIMS1, SMAD6, PIGZ, MIR31, RPS19BP1, ALG1, PDLIM2, RECK, RPL5, CHPF, IGHV1-69, TMOD4, SLC18A3, PCCA, SOCS5, ANXA6, C1D, ADAMTS7, DCTN1, EEF1A1P6, MMP10, SOX13, C8G, SCO2, DCTD,
LCTL, PFN4, ASIC2, ZNF197, CRYGD, ST20, ATXN3, MAGEB1, DHX15, TNFRSF10B, ADK, OR10K2, PAG1, DEFB4A, GNAT3, CENPH, RAP2B, RAB1B, SMPD1, ZFX, SAR1A, SH2D3A, MAP2K1, BCL3, MAN1A2,
ARF3, GALE, DHRS2, HOXA2, SEPSECS, YARS1, ACSF2, CDK5R1, YWHAQ, SPTAN1, CD2BP2, THAP1, GPR87, ROS1, GGN, REV3L, STK38, PXT1, CYP4A11, TPI1, AKR1D1, DUSP1, PMS1, SON, IFNA4,
HAUS3, KCNJ13, UBE2N, SCRT1, ECI1, GPER1, STPG1, CARD9, IGHG1, CEBPD, ADGRV1, PPP3R1, SERPINB4, SIAH1, TPM3, MTDH, MYCBP2, JPH1, STMN2, LIAS, CAPN7, MIR187, EMILIN1, RBMX, RASSF2,
S100A8, TP73, MAP3K20, CDK11A, PIK3C3, CST5, PRRX1, CLEC3A, MT1E, CTPS1, BCAS4, KCNC1, POLI, CHSY3, ORC2, NLRP1, CEACAM1, SAV1, RASSF10, MT1X, SALL3, PRP4K, EPHA2, NAT10, SLC6A19,
TLK1, AJUBA, ASPH, CLEC2B, CLEC10A, SOX2, ARID4A, SPPL2C, S1PR2, HAMP, HNF1A, RPP21, SH3BP5, POLA1, NT5C2, LST1, KERA, VANGL2, HSD11B2, STK4, SRR, CLIP1, CLTC, DPP7, MT2A,
CNTNAP1, HNRNPU, SFN, RAE1, MAP4K5, KIFC1, CLTB, ZFY, C1R, PRKD3, LOXL2, HLTF, LGALS7B, PLK4, CPQ, PAPPA, SLC12A3, BUB1, SHOX2, PPIC, AGR2, MXD1, ITCH, TMTC1, SFRP1,
EBAG9, SRCIN1, CAMLG, RGS10, YWHAE, HSPB8, MAZ, DDX21, HAP1, SEPTIN1, PHGDH, GATA3, IMPA1, HS3ST1, ZEB1, CBR4, KCNK4, FAR1, KRT13, WIF1, SYCN, ASGR2, NEXN, DAGLA, FOXO4,
MGLL, ASGR1, KCNK10, RBBP4, ATF2, FGF17, HTR1D, CACNA1A, CDKN2A-AS1, MBOAT4, SNAI3, CFI, TRPA1, KCNU1, CDR1, MCCC1, DHODH, UGT2B17, ALOX15B, BTD, SNAI2, AGBL1, LY6E, APOL2, FOSB,
PIK3CB, NASP, RXFP2, PXDNL, LPXN, CIITA, XDH, SFRP2, HPD, BAG1, TWIST1, ERN1, UPRT, MARK2, SCGB2A2, H2AX, FSD2, DPP6, APTX, EEF1A1, ASAH1, ERCC6, TANC1, SETX, UBE2D2,
ALDH18A1, TCF12, BUB1B, OR2B2, KLF17, STK3, WNT7B, P2RY11, PPAN-P2RY11, LAMA3, BCAS3, AP3S2, MAL2, TLR10, NANOG, ARTN, EGR2, CILK1, EIF4EBP1, FSTL3, HADHA, KALRN, FLOT1, WDR20, GPX7,
GABRD, YY1, AZU1, SHOC2, NOCT, IL1R1, CAPN1, NAPG, DAGLB, ARCN1, NLRP5, IRS2, CST7, TCHP, CHRNA4, RNF115, PEX10, ABR, NFKBIZ, MKS1, SCTR, MAP3K5, DYRK1A, GPR55, FLNC,
B9D2, IGFBP6, BOC, CD48, FFAR4, MMP25, STK26, MAGEC1, EYA1, RPL13A, NPHP4, SKAP2, SLC17A6, SYNGR2, PIGG, SGTA, PLK2, APBB1, PLCG2, TRPC1, SGCB, CCNA2, DUT, NME1, TRIM32,
GNPTAB, CD276, CPSF4, PRPF40B, PTGIS, MYH4, GLI2, CNDP2, CAND1, ZNF148, SLC18A2, MLNR, GDF5, GABARAP, MYCBP, B9D1, RAMP3, COL6A3, CD244, KCNH2, PDZD4, DNAI1, HTRA2, P2RY6, SLC3A1,
LCN2, SOCS1, CEACAM5, FUT8, PDE4C, SBDS, A4GALT, GFRA1, MLC1, POLE, SMO, CLDN5, CXCR4, TBX4, PHIP, REXO2, IGBP1, IFNG, YBX1, CD46, PMP22, RNASE1, OR10A4, LPAR5, PRKCZ,
RUNX3, OGT, EWSR1, ETS1, E2F1, UTRN, PYM1, TAPBP, SCNN1G, TRPC4, GPC3, NANS, MRGPRD, KIF1B, TMPRSS13, ITGAL, ABCD3, DNPEP, FAT1, AOX1, NPB, ITGA7, PRKG1, ARL6IP5, BECN1,
GYPC, MBD1, CCL20, LPAR4, TKTL1, THEM4, NPHP1, FANCB, CC2D2A, CD163, TUBB, PIKFYVE, ZNF35, MAN2C1, GPR4, IGHA1, SRSF2, SEPTIN9, NLK, ADAM17, DNAAF11, PLCB2, LATS1, LRAT, KLK6,
FANCD2, BMI1, TUBGCP4, SLC12A6, FOXO1, RAMP1, UBTF, TGM1, QPCTL, IRAK4, CD99, RETREG1, ST7, AHI1, NPAT, PCSK6, HACL2, FZD1, HSPB1, SPTBN1, SLC7A4, FBXW7, FICD, NPM1, PTS,
VIM, SMARCA5, PHB1, PRDX1, FOXO3, H1-3, H3C13, H3C14, H3C15, RAD50, SNAPIN, CUL1, DMBT1, MFRP, ITLN1, RAD23B, ADAMTS13, SOAT1, POLD1, RGS11, LITAF, MIR190A, HYAL1, CLPB, GDF6,
CACYBP, PGM3, PPFIA1, SLC15A2, PGC, TCF7, GIT1, PEX2, MYH1, KIF22, ARHGDIA, AQP3, MASP1, HCFC1, ATP6V0A2, CDH5, IGHV3-30, CERS4, FST, F13B, TPBG, MIA3, SCGB1D1, DMD, RNF166,
COXFA4L2, STX16, DTX1, NAAA, LMNB1, TLX3, TACR2, GSTO1, IQGAP3, RPL4, KLLN, ZNF517, ZNF250, CFAP20, PANK4, RAB13, ADGRL4, RPL8, TCF7L2, IL2RG, HPGDS, VASN, KRTAP1-3, CHST3, MAGEE1,
CYP20A1, SSX2, PIAS3, CA10, LIG1, KRTAP1-1, BMP2K, SEMG1, VEPH1, EVC, ABRAXAS2, MDM4, TNFRSF9, LAMA2, EDIL3, PSMB4, P4HTM, MBOAT7, ITGA9, NR4A2, AHCY, ARMC10, DNAH3, FBXO15, CDH17,
FRS3, ALOX12B, KLK11, CCNC, MIR27B, FMR1, ANKRD46, GZMB, MIR192, PTGER3, GPR119, TERF2, DDA1, PTK2B, FBXO47, APCS, ATG4C, MRPS2, ASIC1, PXDN, DAG1, NECTIN1, ZNF165, MAN2B1, PRELID1,
RNF139, PDE1A, TSC1, SGK1, HES5, SGPL1, ADAMTS3, MYF5, SUCO, DSE, GPR174, FTCD, SPAG9, RPL22, MRI1, PIAS1, HTR1B, P3H2, SLC7A8, HUS1, METTL13, REST, CLIC1, YTHDF2, CST4,
FGF19, ULBP2, PLEKHN1, CSNK1G2, G3BP1, TRIM24, STAM2, FHL2, MIR214, FUS, TWNK, PTGER2, INA, CIMIP1, BACH2, TNFRSF12A, YIPF1, REL, MIR93, PCK2, CDC23, LYPLAL1, YWHAH, GALP, MINK1,
INSM2, HSPA1L, ABCG2, RAB10, ABL1, TNFRSF10A, CCDC80, ITGA5, LAMP1, ALOXE3, ARNT, SCNN1B, POU4F2, DDX19B, GPS1, MATK, ALDH2, MIR203A, SNRPD1, DACT3, FGFR1OP2, KCNC3, PAK4, KIF17, CALCOCO2,
NCSTN, SALL1, GUCY1A1, KCNJ8, IL24, INSIG1, ADAMTS4, BDKRB1, DOCK7, CRELD2, EDAR, ENTPD2, CDC50CP, TARS1, TSPYL1, NMRK2, THBS2, ALX1, EGLN3, NAV2, OR13J1, CD207, TIMM13, ADAMTS8, SIL1,
OPHN1, MFHAS1, BRAP, HLA-DOB, PDCD1LG2, MRGPRX2, OXTR, GMDS, ST13, MON2, PRSS58, CSTA, TTL, S100A9, ACTG2, ARHGAP18, NUDT3, IK, GPR162, GNG7, RNF19A, FCGBP, DSC3, PTP4A2, MARCHF2,
ACER3, SDCBP, PDXP, STARD13, PIN1, ISCU, ALCAM, CELA2A, KLF6, ARRB2, GRAP, INPP5D, MTAP, CYREN, RTP2, STOML2, HLA-DMB, FHDC1, SRPX2, STON1-GTF2A1L, RIPPLY3, RNF19B, ST14, LSM5, BCAS2,
MMP23B, WAC, DVL1, SERPINA9, AACS, EN2, ERG, EML1, TRIM8, UACA, S100A10, FBXO2, ZYX, MIR210, ESM1, PLD2, THRAP3, DEFA1, DHX9, PRKAA1, SCNN1A, INTS6, SAT1, ST6GAL1, SMC5,
AKR1A1, SRRM1, UBE2D3, INVS, RGN, DUSP11, ATP11C, SERP1, MIRLET7E, RNASEL, NXT1, GBP1, SALL4, RECQL4, CACNA2D4, ASPSCR1, NEFL, NUDT6, IDUA, HTN3, EPHB4, PTPN13, PTPN9, OAZ3, FAT4,
PDE9A, PCSK5, EXOSC4, NUMBL, TUBB2A, RPL37, RAB5A, LRP1B, FABP4, EFNA5, PYCR1, KCNE2, NOXA1, FMN2, ELAVL4, IL33, OXT, GRAP2, PRELP, MAPK1, CNTN2, CSTB, SMCP, ATP6V0A1, NTHL1,
TMEM131, TRPC5, HTR5A, ALOX5, RPS6, GRIN3B, CARD8, TMPRSS2, CDC50B, JAG1, PPT2, CLEC2A, NOS1, CD63, CES1, TIPE2, CMC4, TRPM8, RGS6, PDZK1IP1, GFER, SAA4, FAM20B, KLF5, AHNAK,
SMPD2, COL5A2, SRRM2, ROBO4, QPRT, NAT1, POU2F3, SOD3, FGF13, ERF, LEO1, CA6, EPB41, PGPEP1, SOX3, DGCR8, SNX2, BIRC6, GAGE1, CAV3, IGF2R, SLC20A2, CDK5, COL7A1, SGO1,
AP2S1, PEG10, LECT2, CNGB3, TRIB1, CX3CL1, COA8, EPHA4, CCL19, MIR145, TDH, CSN2, EIF4EBP3, NCBP1, RAB11A, IDH1, CLDN11, PTP4A1, KRT6A, LMO7, PLPP3, RABEP1, PRKCE, SSX2IP, ANO4,
ELAVL2, F11R, EVA1A, KCNK18, DSG3, ADD1, H1-0, COMMD5, GCGR, TNFSF4, ZBTB32, EPHX2, ALDH1A1, ADGRG1, FRRS1L, TFIP11, RPE65, RESP18, IKBKB, SCG3, KDM5D, SLC22A20P, HTR2C, GRIN2B, BANF2,
NLRP12, PCYT1A, CYP11B2, PARVA, RAD9A, MAN1A1, OR6B2, SPAG1, BHLHE22, AKAP8, C19orf48P, ARL6IP4, HBEGF, CYLD, SPAG7, HDAC10, PAX7, PRB3, TAFAZZIN, SPHK1, FAM3A, KRT75, EDNRB, SNTG2, CHAD,
DKK1, RNF40, XPR1, CA5A, CADM3, COL14A1, ELK3, NFKBIB, LGALS8, CTTN, INSC, PTGFR, BFAR, PRKACB, CHRM3, CD177, KHSRP, LGALS13, CDC50A, APEH, ATF3, MCM5, GRB14, NDUFA9, CDC25C,
ARG1, HOXD4, TMEM51, RRAD, HGD, ATAD3C, ANGPTL6, SLC71A1, RGS3, MCHR1, KCNA2, ARHGEF26, HNRNPD, WWTR1, SYN2, DNAJC5, NPY5R, GNPDA1, ADH7, ZMYM4, CDH4, NOTCH4, APLP1, TPT1, DNM1,
ISL1, JAK1, ALDH4A1, MTBP, KCNQ5, BET1, SIX1, ZNF74, SDHAF3, ARNT2, TRIB2, SLC50A1, GCH1, CD24, FUCA1, CXCL16, USH1G, CCNG1, RANGAP1, BCCIP, CCL21, DFFB, PNKD, LUZP6, SERPINA5,
EPOR, PRCC, GFI1, PLIN2, CRTAC1, FDFT1, GALR3, ACAT1, H2BC6, H2BC10, SEPTIN7, CTSG, KCNA1, RAP2A, AAK1, MAPKAPK2, GAGE12I, GPR68, CBLN1, CTHRC1, PLCD1, PCSK1, H2BC8, A1CF, PROCR,
NOTCH3, PSENEN, CFAP74, TRPM7, ZBTB17, FAM20A, INPP5A, EPHA10, ADORA2B, HMCES, SPTA1, PTPN1, HSD17B10, ASIC3, LINGO1, EREG, IL16, TSPYL2, SCN2A, FMNL3, SHC3, FAR2, FDXR, ALOX5AP, ADRA1A,
EFNA3, CCDC88A, IFITM2, TRIB3, LHX4, JUNB, SHD, EIF4A1, RPS27A, DTNBP1, PRAP1, GRM8, FCN3, COL5A1, ARF6, VASP, PDGFC, FOXP4, RCAN1, RPL7, RAB2A, CTR9, AICDA, PSG8, ORAI3,
KCNAB1, KCNE3, TRDN, LDB1, CLCA4, IL6R, RNF20, DDAH1, FABP2, PRKAA2, HEXA, MID2, RHOD, MERTK, ITGAX, ELSPBP1, CD109, TENM1, LILRB1, UBE2K, DMBX1, PITX2, TGFB3, SSNA1, CYP4V2,
MTX1, RPS6KA1, EPS8, BID, RAP1A, TSPAN1, TAC4, PTP4A3, DUSP4, KISS1, MED12, SCN10A, HM13, HIF3A, CLCN5, SLC30A1, IER3, BTG2, CRCP, ITGB3, LTO1, KISS1R, TRPC6, MSRA, PHF1,
RGMB, UCK1, TLK2, CNOT8, SLC35E2B, SLC52A3, FGFR4, ERCC1, UCKL1, KCNN4, TPRG1L, SLC17A7, TNFSF15, IVD, PAM, LALBA, CCNG2, USP11, ACADS, RDH11, GPI, CDKN2D, NELFCD, ST3GAL1, TRPM5,
TNFRSF4, EFNB2, C1QTNF3, ZFP36, PRAMEF12, IL31, ORAI1, NADSYN1, GPR176, STEAP1, MED28, CTBP2, CLCA2, NPC2, ADIPOR2, KLB, BMP7, EGLN2, MSX2, LONP1, SFTPA1, NYX, ZKSCAN5, ANO3, IL10RA,
PDE10A, AGA, TRPC3, GPATCH8, SIRT5, CGA, OSTC, IFT122, ARHGEF7, MYDGF, SYT12, TM4SF1, SLC1A3, KCNA6, GALNT10, TACR3, ATP1B1, PLCG1, SULT6B1, GSC2, SEPHS2, SHC2, NRTN, PGLYRP2, WAS,
KMT2B, HINT1, GRID2IP, KRT10, CAVIN3, CFP, ARHGEF16, TKT, SIN3A, NT5C, NAA50, C6orf62, CHD7, MCM3, NOTO, GLI1, NHS, LDLRAP1, SLC6A1, CES2, GNE, MCF2, KCNA3, PLXNB1, GABBR1,
NR6A1, SDC4, EPCAM, CHAC1, IRF8, DHH, RNH1, FGF7, FGD3, ITM2B, UCK2, HMGB3, NMS, ARHGAP32, MUTYH, HOXC8, CCR5, NDRG3, ZNF77, FANCA, TIMM8B, MUC4, PRRG2, MRPS7, PIP,
PNRC2, DAAM2, EBP, AK6, KCP, CCNB2, RELA, KLHL5, RASD1, CXCR2
